Organism: Homo sapiens
Source: Harmonizome dataset Pathway Commons Protein-Protein Interactions
Set type: interacting protein
Association: protein-protein associations from low-throughput or high-throughput protein-protein interaction data
Measurement: association by data aggregation

Genes (32):
ALPG ALPP ALYREF BCLAF1 BCLAF3 C1QBP CD55 CHCHD3 CHCHD6 CHEK1 CHTOP CLTC CSNK2A1 DDX39A DDX39B ERH FANCE FLOT1 GCN1 MISP POLDIP3 PPP1R12A PRMT1 RBMX RPL17
SAMM50 SPECC1 TASOR2 TMOD3 UBC UBE2R2 VCP

Gene set: INF2
inverted formin, FH2 and WH2 domain containing. This gene represents a member of the formin family of proteins. It is considered a diaphanous formin due to the presence of a diaphanous inhibitory domain located at the N-terminus of the encoded protein. Studies of a similar mouse protein indicate that the protein encoded by this locus may function in polymerization and depolymerization of actin filaments. Mutations at this locus have been associated with focal segmental glomerulosclerosis 5.[provided by RefSeq, Aug 2010] (NCBI Entrez Gene Database, 64423)
Link: http://www.ncbi.nlm.nih.gov/gene/64423
